Organism: Homo sapiens
Source: miEAA, GO Annotations mature

microRNAs (7):
- hsa-miR-149-3p
- hsa-miR-573
- hsa-miR-149-5p
- hsa-miR-424-5p
- hsa-miR-1-3p
- hsa-miR-503-5p
- hsa-miR-16-5p

microRNA set: negative regulation of fibroblast growth factor receptor signaling pathway (GO:0040037)
